congenital myopathy
Saccharomyces cerevisiae S288C, Alliance of Genome Resources disease annotations

A myopathy that is characterized by hypotonia and weakness, usually present from birth.

Identifier: DOID:0081337
Synonyms: Batten Turner congenital myopathy
Parent terms: is a myopathy
Child terms with annotated genes: congenital myopathy 26 (2); congenital myopathy 28 (1); congenital myopathy 4A (1); congenital myopathy 6 (1); congenital myopathy 2B (1); congenital myopathy 2C (1); congenital myopathy 14 (1); congenital myopathy 18 (1); congenital myopathy 21 (1); congenital myopathy 22A (1); congenital myopathy 22B (1); congenital myopathy 4B (1); congenital myopathy 23 (1); hyaline body myopathy (1); myotonia congenita (3); nemaline myopathy (4); congenital structural myopathy (9)
Evidence codes: IEA electronic annotation

Associated genes (1):
- PHS1 (enoyl-CoA hydratase PHS1): implicated via orthology, IEA based on HACD1 (Hsa)

Further genes annotated to more specific terms (20):
ACT1, CCH1, COF1, CYK3, DML1, ERG13, ERS1, ERV1, MLC1, MLC2, MYO1, RVS161, RVS167, SHE4, SIS1, TPM1, TUB1, TUB3, VPS1, YMR1
